# manchette assembly

Organism: Rattus norvegicus
Source: Gene Ontology annotations
Aspect: biological process
Evidence codes: IEA electronic annotation; ISO sequence orthology; ISS sequence or structural similarity

The aggregation, arrangement and bonding together of a set of components to form a manchette.

Genes annotated directly (5):
- Pfn4 (profilin family, member 4): involved in, ISS; IEA; ISO
- Stk33 (serine/threonine kinase 33): involved in, IEA; ISO
- Ccdc146 (coiled-coil domain containing 146): acts upstream of or within, ISO | involved in, ISS; IEA; ISO
- Ccdc181 (coiled-coil domain containing 181): involved in, ISS; IEA; ISO
- Spag17 (sperm associated antigen 17): involved in, IEA; ISO

Genes annotated directly: involved in, ISO (4):
- Cfap53 (cilia and flagella associated protein 53)
- Ccdc178 (coiled-coil domain containing 178)
- Axdnd1 (axonemal dynein light chain domain containing 1)
- Cylc2 (cylicin 2)

Genes annotated directly: acts upstream of or within, ISO (6):
Ccdc183 Cep131 Cfap70 Hook1 Ift56 Meig1

Identifier: GO:1905198
Synonyms: manchette formation
Parent terms: is a cellular component assembly; part of spermatid development
